# TARDBP (TAR DNA binding protein) (part 3 of 5)

Organism: Homo sapiens
Source: GTRD 20.06
Method: at least one ChIP-seq meta-cluster of the factor in the promoter, -1000 to +100 bp from the transcription start site

Bound genes, continued:
H4C8, RPS10-NUDT3, SCD, TSC22D3, EFHC1, POLR3E, TAF15, ALKBH6, AL671710.1, CASC9, AGBL3, ENSG00000277602, ZNF805, MIR3190, TMEM11, CSHL1, DDIT4, SLC15A1, USP7, SRCAP, WTAP, FOXRED1, AL117335.1, PDZD8, CDK8,
POU3F2, PTPN21, SH3D19, AC025287.2, MTOR, TAB1, TMEM161B-DT, WWC3, MISFA, MUC1, ARHGAP44, QKI, SNCAIP, DHX9, CKB, SYCE1L, ENSG00000283208, UBXN2A, THAP8, RNF216P1, PFAS, MOB4, CHMP4A, ACVR2B-AS1, KRIT1,
MIR1224, NQO1-DT, CD151, CCRL2, TIMP3, MIR301B, PCNT, ABCA7, LRRC2, ACP6, CDKL5, SLC39A11, LSM1, ZFAND3-DT, SAP30L, ITGA5, INTS6, LRRC23, OSBPL3, AC019131.1, TMEM238, SEC23IP, DALRD3, PHLDB1, CD81,
ENSG00000228144, AIG1, ICAM2, PDCD5, ABITRAM, MED12L, RN7SKP175, ESRP2, LAMTOR5, RPS16, MMP11, ZFP1, NOM1, RNASEH2A, EPHB1, API5, ACOT11, LOC124905349, COMMD7, PRPF38B, ATP5F1B, MOB1A, GGCT, DLST, GPATCH8,
NEFHP2, HECW2, GABPB2, MRRF, AL591845.1, PSMB4, ANO8, METTL22, DCAF6, PDK1, CPQ, ENSG00000260657, ENSG00000261886, CENPF, TTLL12, RPP21, DHH-AS1, INKA1, HERC6, CDC20-DT, SLC35F2, ERLIN2, ARPC4, SGTA, ENSG00000276116,
SAMD3, H2BC8, ENSG00000245526, ENSG00000256148, ALG3, ENSG00000279993, LOC124906712, KYAT1, NGRN, PAXBP1-AS1, ENTPD7, LIN7B, PNPLA7, RMI2, AASDH, SNHG25, YTHDF3, HK2, SLC25A37, NARF, B3GLCT, SNX21, CST3, CRBN, CNOT12,
SRR, AP1S2, HNRNPAB, ENSG00000224032, ADAR, ENSG00000235280, RAB22A, RBPMS, KCTD20, AC022509.4, PLEKHM1P1, TKFC, VPS33A, RILPL1, PPM1F, UBL4A, PPP4R3A, MST1, GSDME, EEF1AKMT3, SLC30A1, HIPK1-AS1, TBX4, BCAT2, KIF18B,
ENSG00000223508, IGLV4-69, RABGEF1, HSPG2, MIR3913-1, TSACC, MCRIP2, ENSG00000280061, ENSG00000276991, CLASP2, OTX2P2, LOC105372165, CARD8, AC004895.1, KLHDC1, YY1AP1, RPS28, RANBP6, AC079305.3, DICER1-AS1, FYRD1, USP28, LPGAT1-AS1, SNORA50C, ENSG00000255050,
NOSIP, TTC4, FBXL8, CASC3, ATP6V1G2-DDX39B, SLC25A35, AC233992.1, TOM1, AL160411.1, CFL1, IFT57, PRELID1, PCGF6, ZNRF2, RNF2, PABPC3, NDUFC2, TRIO, ICAM5, GNMT, TDP1, CLCN3, VPS41, FSD1, POM121,
RNF139, CAPZA2, ATP4A, ENSG00000254762, LARS2, ENSG00000279119, PANK4, AP1B1, USP16, CLN5, CENPT, DESI1, LOC124907878, MX1, MAU2, CPNE2, HERC1, ZNF829, ENSG00000270839, NDUFS8, EIF3B, SRRM2-AS1, OSCAR, ESRP1, RBM48,
ANXA2R-AS1, AC009487.1, RGMB-AS1, DEF6, WWC1, PRCD, ANKRD52, PLEKHB2, TRAPPC1, CCDC83, MIR6815, TMEM134, TWNK, RWDD2B, SNORD58B, NRAV, RPL38, FICD, LOC124907890, LOC100533653, AC008403.3, ATG4A, AC104662.2, STARD10, UBB,
MKS1, PHF8, UPF2, TEX38, ABI1, MICA, MIR3678, IMPA1, LOC124904917, AC008406.3, C2CD5, ALYREF, BANP, SCAMP4, HARS1, CUL1, COX10-DT, IFT172, KDSR, ENSG00000237380, ENSG00000274086, AP1M2, ENSG00000231840, RLIG1, TNS2,
SLC38A8, CCDC159, GNAI2, CENPV, PLAAT3, DBF4, KCNIP3, POMP, AC015795.1, ZFP37, INHBE, SCAND1, PTPRK, ST13, LINC03014, RNF103, RUNX3, RASA1, HAUS3, PYROXD1, IRF2BP2, SLC29A3, KIF13A, ENSG00000213411, CLPB,
CLSTN2, SYNGAP1, AC110285.5, BAZ1A-AS1, CUL7, RFC1, HDDC2, ZG16B, ZNF768, NCBP2AS2, OGG1, CMTR2, VWA7, RNU6-638P, ENSG00000282988, TGFB1I1, ENSG00000273066, DPM1, LAGE3, ENSG00000219487, PRMT2IP, ANGPTL5, RNPS1, C9, CEP170,
ZRANB2-DT, CCDC134, ZNF234, RPA1, BEX3, DTD1, PRKAG2, TGIF2-RAB5IF, CYB5A, UBIAD1, OR2W1-AS1, ICE1, NEURL3, KHNYN, GPN1, SNX14, FOXJ3, LHPP, GET3, FANCI, ENSG00000257319, DUT-AS1, NAA40, GALT, UBAC2-AS1,
CLIC2, CCDC183, ENSG00000273049, LOC124900193, ENSG00000233626, TMEM258, AC003070.1, MAP1A, ENSG00000188223, EMG1-1, SMDT1, AC090912.1, BORCS5, MIR3621, ZNF721, TTC5, NAA60, PRRC1, TP53TG1, NEU1, LOXHD1, A1BG-AS1, MTFR1L, HHEX, CTCF,
UBE2H, AL356441.1, PLP2, CPSF6P1, RTN2, LTN1, PAN3, DCBLD1, TFG, ENSG00000280440, ARPC1B, OARD1, PDGFRA, UROD, HCRTR1, AC015813.4, EED, ARHGEF1, FCHSD2, TTC33, RNF169, ERICH1, STT3B, BRPF1, HORMAD2-AS1,
CDC40, INPP1, EBF1, PRODH2, AC096649.1, ENSG00000261226, AFF3, RPL35, PDIA5, NSUN2, IRAG1-AS1, ENSG00000262633, PLCD3, APOO, SNORD12C, TRIM28, DNMT3A, AP1G1, CUEDC1, WNT5B, LCA5, ALG10B, SPRY2, ZNF395, ENSG00000281501,
HSF1, NT5C, FNDC5, HERPUD2, MPPE1, LOC124903667, AC010271.2, ENSG00000124224, NRP2, CDK10, TBX18, RPPH1, BICRAL, TOX2, GNA15-DT, MRPL37, ACAT1, MIPOL1, GUSBP1, UHMK1, MAL2, BDKRB2, AC093152.1, ARVCF, ELOF1,
EPS15L1, SLC4A2, LINC01336, GIHCG, PLXND1, ENSG00000237945, ZYG11A, PNLDC1, MSH6, FAM184A, PLCG1-AS1, ARHGEF2, RGPD8, SUPT5H, RPL36A-HNRNPH2, C15orf40, ENSG00000280132, ZNF569, AC099508.1, RNU5A-1, AC098828.2, UBE2L3, DDX23, NFKBIE, FAAP20,
TP53I11, LZTS3, CLK4, DNAJC2, GPR146, APTX, UVSSA, RNVU1-2, ENSG00000277599, CENPO, ENSG00000225741, ENSG00000273571, SMIM29, AC015849.2, PKIG, U2SURP, AHSA1, MIR3188, AC004156.1, PNPLA8, EIF2AK3-DT, AL022157.1, BAZ2B, SNORD84, NALF1,
PBRM1, ENSG00000272994, SEMA3G, SPATA1, DEXI, UPRT, THUMPD1, TSEN15, DHCR7, GPD1L, KIF4A, PGBD2, ENSG00000267740, ATPSCKMT, FBXL19, ZPLD2P, ENSG00000229970, MEF2C-AS1, RNF166, PDLIM2, EAF1, WDR83, DUS4L, RPH3AL, PER1,
HES4, ZBED8, CKAP5, HTR5A, PKN1, HS6ST3, CYREN, ENSG00000274430, PHF6, QNG1, SACS, AC243829.1, FRG1, ENSG00000237436, LIMD1, PTP4A2, MDM4, RRP9, CYP4V2, ZNF252P-AS1, EXTL3-AS1, RIN1, FBXO33, MTRES1, USP45,
ASL, CCDC175, RABEP2, EMC8, PHIP, MAP4K2, DYRK3, MIR3124, ENSG00000279840, FNBP1, DCTN6, TRIL, ENSG00000174840, TRAF2, PAM16, LRP2, CHMP4B, TMEM82, ABCE1, CSTP2, HNRNPA1, GJC2, NRTN, TAL1, GPBP1,
SYT3, LRRC1, SMAD5, AC087752.3, AC021087.4, COL9A3, SLC44A1, GCSH, PRO1804, HOXA-AS3, NIT1, APEX1, CCDC28A-AS1, ENSG00000231154, GZF1, ST18, ALKBH2, MIS18A, FA2H, AC006441.3, AC087623.2, KIAA1217, ZNF680, SEMA3F, RNU2-63P,
SPRING1, KCNH4, MAGI2-AS3, LOC101927572, MIR5188, CEP131, CKLF-CMTM1, LINC01600, EPHB2, ZNF57, EPHX1, AC009403.2, RAMP3, ILF3, TMPPE, SYDE1, KIF23-AS1, ZC3H6, ENSG00000267110, ABHD11, CHD1, ZNF571, LUC7L2, SGSM1, PLSCR1,
LOC105373496, ATP1A1-AS1, INTS12, HAGLR, ENSG00000267228, TZMP1, ENSG00000272146, GNAS, ARMC6, STT3A, PIGV, CDCA7L, TMEM135, TMEM278, LY75-CD302, FRS2, PRDX6, ENSG00000272772, MRPL52, MCM8, TRMT2A, SMC5, EFNA2, ETFRF1, RSRC2,
ZDHHC12, USP38, C1orf74, HEATR6, SLC31A2, SKIC2, ZNF335, ENSG00000233328, TINAGL1, NOL11, ERCC2, SPART, AC139530.1, ROCK1, ACSL3, FAM151B, BFAR, UEVLD, NAGPA-AS1, SMARCAD1-DT, ENSG00000264538, DAG1, ENSG00000225407, MT1X, PSIP1,
LRR1, ENSG00000274605, EPC1, SHC1, HOXD3, CNIH1, ELOVL6, ENSG00000163156, RMC1, LINC00539, CGN, MAN1B1-DT, TECPR1, FKBP1A, MAGI1, ANKFY1, AGBL4-AS1, SIRAL1, SMIM10, TLK1, TRIM17, LRRC8C-DT, VCP, SEPHS1, AL139287.1,
LRRD1, AC012306.2, PAFAH1B1, KCTD9, CREB3L4, SPHK2, ENSG00000264772, MICAL1, HDAC4, MTERF1, RUNX1T1, UBE2Z, AL606970.2, C2orf76, MIR4727, MAP2K5-DT, JMJD1C, ZNF649, BCAM, NOAZFP, AGTRAP, CACNB3, RABGGTA, C16orf46, THAP2,
ZNF470, KIF5C, TCF25, KIF16B, ATP6V1F, DXO, ITGB1-DT, MZT2B, KDM6A, LDLRAD4, ENSG00000254854, MARCHF4, AL512625.2, LAS1L, CROT, STPG3-AS1, AP003900.1, ENSG00000270177, TATDN1, RPL5, INTS2, CES5A, OTUB2, SUCLG2, CIRSR,
AC040914.1, AC003991.1, MT-TY, CR2, KLLN, PLEKHH1, ORAI2, FAM107B, BMI1, TEX14, TOMM40, NME9, FPGS, ENSG00000258568, ESD, TIPIN, TEAD3, EFNA3, TIMM8B, HYAL3, ENSG00000204860, CRTC3-AS1, AC099811.5, CD72, PPARD,
ATP8B1, NHLH1, RECQL, SUGT1-DT, BLTP3B-DT, LSM2, ENSG00000159216, BTBD2, PSMA1, TOM1L2, ENSG00000226441, ZNF394, POLR1HASP, SERTAD3-AS1, STK10, MRPL21, EPC1-AS1, NR6A1, SNORD26, UQCRH, TAF13, ATAD3A, ENSG00000258790, DNLZ, BZW2,
ACAD11, CDSN, AC004803.1, NAP1L4, JOSD1, LRRC46, IRAG2, IQUB, CKMT2-AS1, ZNF383, EIF4A3, CCAR2, TMCC1, EMC7, ENSG00000206120, ENSG00000225806, GPR75, ALDH16A1, ATXN2L, ENSG00000278822, AP000547.3, NT5E, KLHL21, ENSG00000228432, CPSF3,
BICD2, SMCR8, TET1, ENSG00000278050, MEIG1, SPIN3, ZNF414, SFXN2, OCEL1, PIR, MAP1S, RPS13, RARS1, C14orf119, GRM7, LTV1, CRLF1, NCAN, MIR647, SMAD4, ABHD14B, DLL3, CSNK2A2, FAABTP, SUCO,
MAGIX, IFT56, AL109614.1, TECPR2, MMRN2, TMEM64, GINS1, NUP160, TMA16, DAP3, ODAD3, FHIP1A, FRG1-DT, TMEM123, SMIM2-AS1, C12orf43, DNAJC1, LYST, LOC124901582, AC074032.1, MNAT1, AJUBA, SSBP3P5, SNX15, PET100,
AL121761.1, TMEM242, PDP2, CCNY, EFEMP2, MIER2, STX8, STX16-NPEPL1, SLC7A7, DNAJC8, CIMIP6, NFXL1, NUDC, OPLAH, AC011498.1, NF2, ENSG00000224157, ENSG00000186184, RNA5SP221, SRSF7, LITATS1, MIR3137, RTN4R, ENSG00000267265, SLC40A1,
NUTM1, ENSG00000256377, AC020978.4, ENSG00000275630, C10orf143, CLN6, MRFAP1, ENSG00000283515, TMEM44, TNFSF9, MVK, PES1, TSEN54, EIF2B1, ARL13B, ENSG00000270673, CDKAL1, SLC34A3, BAHCC1, TUBA3FP, AL512604.3, TMEM266, IQCH, LY6G5C, BMS1P4,
LMF1, SYMPK, ZC3H12D, ENSG00000280194, SLC60A2, TPM3, COL18A1-AS1, LINC01144, PIAS3, THADA, PSMA4, NQO1, PDCL2, AC016405.2, MPIG6B, AC005785.1, SNORA16A, NME1-NME2, PDHX, VASP, MTCL1, RHNO1, NOP53-AS1, INPP5B, SEC11C,
IFRD1, TNFRSF6B, WDR82, ADIPOR2, TIGD2, ENSG00000232912, ADGRV1, MCF2L2, BIRC3, RNF227, C9orf43, RHOBTB2-AS1, RN7SL554P, SYAP1, KHDC4, TRIM60, ENKUR, TVP23C-CDRT4, ERBIN, AP4S1, EIF2B5, TYMS, ENSG00000268790, ENSG00000258457, GTF2IRD1P1,
RPS3, CX3CL1, TSSK3, LOC730668, OAZ2, SEMA4B, APIP, COPZ1, THAP5, UBR4, PEMT, LETM1, TTC39A, NDRG2, SIK3, EBLN3P, AL133215.1, ENSG00000232352, SMUG1, CLK3, CHPF2, CSF1, SKIC3, DEPDC7, TPST2,
COX7C, CCNDBP1, PPP6C, RRAGD, HNRNPH1, VCPKMT, PRANCR, DGKE, TMEM170A, MRPL4, CSRP1-AS1, CCDC9B, DPP9, AC084018.1, CDC42BPG, AL022313.2, ENSG00000223768, SYNM, RARA, ATG13, LCK, BMP2K-DT, EIF3K, BABAM1, FUBP3,
ENSG00000272438, BAG3, ENSG00000260892, CAP1, SAP25, ENSG00000272277, DMAC2, MROH1, CDK2AP1, RANBP2, ENSG00000260213, CDK9, SH3RF2, PPP1R14B, TMPRSS13, URAHP, LOC100287808, BX323046.1, ABCA17P, KAT8, SHBG, NAAA, AC022182.1, GPR4, UBAC2,
ANKRD34C-AS1, AL161772.1, SHISA4, ZFP2, STAG3L5P, MIR3150BHG, QPCTL, YIPF7, AC044849.1, CAPRIN2, NCAM1, USP33, SNORD2, FANCG, ENSG00000272205, GNAZ, ZCCHC10, ENSG00000230258, ENSG00000271888, AC132872.2, NR1D1, TNPO3, BAZ1B, HMGA1, DDA1,
AGAP2-AS1, LOC124904154, AGAP3, CD37, ATXN1, IFT38, RCSD1, ENSG00000262099, FZD4-DT, ENSG00000273998, MFN1, RAB6A, KDELR1, RNVU1-14, GTF3C6, ZNF587, TMEM218, HDAC10, ZBTB7A, DGCR2, OTUD3, CBX5, NXT1, SUPT3H, CLASP1,
TSC22D2, ENSG00000140650, HESX1, DNAJB11, POLR2I, ENSG00000279692, ICAM3, BOLA3, RRBP1, WASHC2C, AL449266.1, ZNF776, HDLBP, LMBRD1, AC078846.1, RNU6-859P, CEP78, PELATON, RMDN3, TMPRSS4, ANKRD29, PEAK3, USP22, LOC101929566, GHET1,
CCDC14, SIDT1, ZFC3H1, TCTN1, PPP1R3E, PSMB10, MASTL, GPX3, BTG2, ZFP36L1, LOC105370645, MIR1205, AASDHPPT, LAMTOR4, REELD1, AIF1L, PEX1, ATP5MJ, AC010504.1, ABCB6, RAB34, SNORA9, PTCH2, ATP11A, MAP7D1,
ARRDC3-AS1, PIM2, AC009487.3, ENDOG, NDRG4, GEN1, ADCK5, CEROX1, C22orf46P, AP006287.2, ARAP3, UBN2, ATR, PDP1, TMEM277P, IGF2BP2, ZNF793-AS1, CKS1B, DPP8, UTP11, ORC1, RNF121, DNAJB13, CALCOCO1, SPATA20,
ENSG00000258539, NT5C3B, BLVRB, ENSG00000224318, XPO6, SYT17, BRIX1, ENSG00000272556, OTULIN, LINC03052, SERPINB6, LOC124900457, MDM2, STEAP1B-AS1, CAPN12, SDF4, LINC02418, GCHFR, CFAP52, DDC, SNORD3J, CCT6P3, SELENOH, PARP16, PLXNB3,
FAM222B, RPL22, TRIM46, SELENOW, ENSG00000255054, BAMBI, FOCAD-AS1, LINC01089, TAGAP-AS1, RN7SL160P, COPS7A, PDPR, PIK3CA, NUP107, APPL1, DNAH10, TRPM4, MIR324, DVL2, BTF3, MIR4699, GYPE, NECAB3, PPIL6, MMACHC,
ANXA2R, ENSG00000255045, TGS1, ENSG00000280367, MIR5689, HPF1, HSPA13, ZNF652-AS1, BX322557.1, RAD54L, ENSG00000274547, ERCC1, LOC101926907, EVC2, MYO9A, POLK, AC135048.3, SPDYE16, ENSG00000251485, LINC01970, YTHDC2, MTTP, AQP11, AP5M1, SYNDIG1L,
CEBPB, ZNF558, ATG4B, EIF2D, SAR1A, ATAD2B, ELMOD2, GAL3ST4, ENSG00000165121, MIR142HG, APTR, KIF2C, SLC29A2, PPP2R2A, PHTF2, ENSG00000224807, ENSG00000257497, RNVU1-21, TEKT3, RNU5A-8P, TRAPPC12, ATF7IP2, CDKN3, AL157904.1, SVIL-AS1,
CLPTM1, AC009093.2, RINL, IGHV1OR21-1, ZNF436, HTT-AS, CLCF1, CTNNA1, KBTBD11-OT1, CRIP1, PYM1, WDR75, PRRC2A, AP4B1, CFAP46, MIR5091, SUV39H1, ZNF302, ABRAXAS2, ATG2B, ANAPC11, CLCNKB, ASIC1, KCTD21-AS1, PRP4K,
RUNDC3A, HDAC5, RASD2, RAB5IF, RHOQ, RBM8A, PRPF40A, F2RL3, LNCATV, FBXO15, ARHGAP4, SLC35H1, PGAP2, ATP5F1A, HMBOX1, ECI2, RDH11, SNORD60, LRWD1, ZDHHC13, RPUSD3, KAZALD1-DT, CREM, SOCS5, MS4A1,
ZNF236-DT, ZNF550, KCNG3, GDAP1, POR, PRR3, RIC8A, ENSG00000280177, AUNIP, POLR2B, MBOAT1, PAFAH1B3, LINC02009, FIS1, ENSG00000269859, KCNH6, EIPR1, ENSG00000283590, RPA2, PRDX2, AL157938.2, BCL2L11, MAP4K3, HMOX1, RNU4-1,
SLC39A1, ZNF48, S100PBP, SMAD2, PARGP1, ZNF582-DT, ENSG00000272524, ADSL, AFG2B, TREH, ENSG00000279140, C11orf98, ENSG00000261717, RGS10, MIR532, RCOR2, IFT22, ALDH3B2, KIF9, DNAH11, GRWD1, C20orf96, PIGW, TNFRSF10A, SHISA5,
RGS5, WSB2, ASCL2, MOSMO, DICER1, CYB5R1, MAP2K7, NADK, NOP14, DTNB, MRPL50, AC021188.1, DSP, PREX2, TRAPPC14, CDK11B, SAMD4A, HMG20B, EEF2KMT, RPL11, KCNJ2, PLTP, BARX2, ARMC1, PKIB,
PHLDA3, TMEM59L, PPIF, ENSG00000253582, IQCC, LINC02026, AC008115.3, ZNF789, EFCAB12, LINC01686, EP300, AP001432.1, REL-DT, ENSG00000267334, AL358790.1, DGUOK, DENND6A, RSAD1, KATNAL1, CCDC107, BLK, ANKLE1, ENSG00000279444, PXMP2, SLC18B1,
AD000671.3, METTL25B, ACTL6A, MLST8, SF3A2, P2RX6, LANCL1, MIR4733, PCDH1, NRM, GNL1, ADPRM, CDK5RAP2, TADA2B, RSU1, LINC01750, CAPN1, ENSG00000257221, ZBTB4, AC006449.6, QPCT, GNB1-DT, SLCO3A1, PSME2, MGAT1,
MIR320A, HFE, PIP4K2C, OMA1, SPTB, ENSG00000242444, CRYZL2P, PRPF6, MRPS22, ASB15, LOC124905013, KCTD21, DUS1L, COG3, TBC1D9, SLC68A1, ZNF664, DNMT1, ENSG00000278020, RNVU1-18, TMEM115, DGKZ, SLC25A34, TTBK2, ARHGEF19,
HCG9, FUZ, RNY3P11, ENSG00000271119, KMT5C, TENT5C-DT, EIF1B, NAB1, RNU2-4P, PPP2R3B, ENSG00000257052, RC3H1, SUPT20H, CEBPZOS, IFIH1, NAA50P2, AL161729.1, ARIH1, ENSG00000279407, EPDR1, ING5, BCL2A1, USP3-AS1, AC068724.1, H2BC15,
UBE2R2, MAP3K20, NFKBIZ, CALU, YPEL3-DT, SPAG5, ZNF56P, ZNF23, ITGA11, CCZ1, CCNL1, L3MBTL3, SLC34A2, SNX25, PRAME, PGAP6, MAP9, CPSF7, DNAI7, RLN1, ENSG00000279362, SLC46A3, LCE1C, HOXA3, LIPA,
CYFIP1, GOLGA4, AC055811.3, SHARPIN, SSU72-AS1, ENSG00000171570, XRCC3, ZNF202, ARSG, PREX1, SGCE, NDUFB1, SRGAP3, DENND4A, P2RX5, SLC27A3, ARHGAP21, ZSWIM4, DSP-AS1, CDR2-DT, ECD, N4BP2, GAS5, ADAMTSL2, ENSG00000181135,
IZUMO4, YJU2, CACTIN-AS1, UTP20, OTULIN-DT, ENSG00000270705, TBPL1, ENSG00000188280, CSTF2T, SLC38A1, UMAD1, ZKSCAN5, CDH4-AS1, VEZT, SNRPF-DT, KIF5B, PSTPIP2, IL21R, NUP133, SEMA3B, HERPUD2-AS1, AC006019.2, SPRED1, ZNF419, ENSG00000225138,
PRDM16, TMEM60, SPOCD1, MIR4754, OTX1, POLE3, AC010445.1, ZNF514, TTC1, AC006213.2, SOCS2, SQSTM1, CAP1P2, SIVA1, FTO, ASAH2B, AL023803.3, ENSG00000237298, AKAP17A, MYO1D, CPLANE1, REPIN1-AS1, DNAJB14, COMMD3, ENSG00000283151,
PABPC4, SLC38A2, HAUS7, CIP2A, SLC9B1, ENSG00000228393, DENND4C, TEX10, TTC27, LINC01978, PLLP, RPL32P27, CCNL2, RPL10, ZNF778, IGLV6-57, ZNF121, METAP1, ZFP82, RPS29, U2AF1L4, SWT1, RPRD1B, ZNF140, ACAT2,
UBE2Q2P13, CIMAP1B, KAT7, CCDC125, GRB14, AGL, PLK3, RPL31, ENSG00000256514, GRIN3B, DNAH2, POPDC3, NF1P6, PKDCC, MFSD1, AC110285.6, PPP1R13L, ENSG00000245694, APBA3, CDIPT, PTPRU, NEK9, CNTN2, PLEKHA1, COX6B2,
AC100797.1, RBFOX2, PCMT1, KRTCAP2, TMEM256, ENSG00000277072, STAG3L4, ENSG00000255104, NEAT1, RPL37A, FUT8, ENSG00000260340, ENSG00000269580, CDYL, ENSG00000233937, COG8, B4GALT5, ALDH7A1, ENSG00000277971, MIRLET7I, HSD17B12, RIMOC1, ST3GAL4, GOLGA7, TRIM39,
PTDSS2, ENSG00000255823, MED29, CNGA1, KBTBD4, ENSG00000256950, MTIF2, ERVK3-1, FNDC3B, PAWR, DLG1, TRAP1, SERHL2, DCAF7, PKHD1L1, SLC38A4, AC211433.2, PRKCSH, WDR91, SPA17, USP15, CYKILR, LYPLAL1, BIRC2, TFR2,
AP001412.1, KIF1B, AGBL4, ELP2, LILRB3, ENSG00000242162, ZKSCAN2-DT, RAB5B, PLPPR1, WNT1, ENSG00000257155, TRIM25, RNU6-611P, TUT4, ZNF551, SUZ12, RAC3, H2AC20, TNIP2, SNHG32, TASOR, ACADVL, HYKK, DNAJC3-DT, KCNQ4,
SLC9A1, ISCA1, SUGT1P4-STRA6LP, FOXP4-AS1, MIMS1, PIGB, LRP3, FLT3LG, JUNB, DBF4B, LINC01132, BCKDHB, RCCD1, POLR2G, LINC02166, IGFBP6, AGPAT5, U2SURP-AS1, TYW3, UBE2C, LGALS3BP, CT75, AMACR, SMIM19, ENSG00000282278,
EEFSEC, AL356488.2, MAPDA, RPF2, CCDC186, DDX51, SLC25A21, KRTAP5-AS1, CLDN12, NAGPA, AMIGO3, B4GALT3, LPCAT3, SLCO5A1, SLC39A10, ERBB2, DOCK6, H2BC13, AC093821.1, FKBP5, ENSG00000274272, ZNF687, FLJ13224, ENSG00000260729, CHML,
ISY1, SNORD58A, GCC2-AS1, ARPP19, RBKS, KDM4C, AL121845.4, CLSPN, ENSG00000279322, RN7SL521P, MYH9-DT, AL035420.3, MAP3K1, FAM222A, VRK3, GNAL, LYNX1, AL360182.2, ENSG00000215440, HMGCS1, SFXN4, SLC71A1, UNK, NLK, NUP214,
MPC2, CNOT10, TMEM175, AC104187.1, PYCR1, WHSC1L2P, ENSG00000228043, ZNF92, CPLX1, GUSBP11, ARIH2, MOGAT3, ATP5PO, AC106739.1, NOS3, THAP11, STK40, PPP1R3G, MRPS16, MGME1, ZDHHC14, KIFBP, CNTROB, ASXL2, AP001178.1,
ERAL1, NAMPT, CRYBG1, ZNF33A, WDR70, UBE2V1, ENSG00000279865, CBY1, FAM111A-DT, AC010618.2, SETX, NPNT, CMC2, KCNS1, AC120024.1, ENSG00000230185, STARD3, FADS2, C1QBP, ENSG00000246889, AL117332.1, ATOX1, ETFBKMT, PGS1, ZSCAN16-AS1,
WDR24, UNC13A, ENSG00000278513, RNF185, ITCH, SRSF9, CAST, MIR4505, TMEM168, HEIH, RABL2B, OPA1, DLX2-DT, ENSG00000261427, VMA12, CABLES2, AAK1, ENSG00000219681, PDCD10, PLA2G6, ENSG00000255198, SLC25A45, CDADC1, TTPA, AP1S3,
SCNN1A, EFNA1, CDK14, SNORD104, TOP6BL, SDE2, ENSG00000261067, ENSG00000183308, ULK3, TJP1, ATRNL1, POLRMT, INTS13, TACC1, SNX7, ENSG00000228288, GCLC, CEP44, WWTR1-AS1, ZFAS1, ZNF267, ENSG00000216307, ENSG00000269307, TMEM114, XPO7,
ZNF101, ASPH, SEC61A1, NIPA1, AC010761.6, SLC25A51, CCNT2, CNNM2, CHAMP1, TRAM1, CYLD, HAR1B, AC126696.1, ARG2, SLC16A1, PHKB, ENSG00000279075, MEN1, FKBP4, GINM1, PPM1B, ZNF25, MIAT, MIR4435-2HG, TMEM232,
FADS3, CDK11A, RNF214, DNAJC24, RUBCNL, ID3, NBEAL1, B4GALNT2, AL451085.1, SEMA4C, AL354707.1, RPGRIP1L, COQ4, WDR74, MCTS2, CPVL, DNAI4, ZNF542P, ENSG00000264668, DPH6-DT, PXDNL, ARHGAP11B-DT, POU2F1, MMS22L, MEAK7,
ENSG00000261832, AC026803.2, RHAG, LOC101928053, CCDC127, LRRC73, TUT1, MBTPS1, ENSG00000223635, RNF14, ANKRD13C, MIR3170, DGKI, ENSG00000253269, USP24, HSPA1B, THEM6, CSKMT, ZC2HC1C, RELL2, FZD1, SHMT2, ENSG00000226644, UGDH-AS1, ALOX12B,
OGT, TBCCD1, LINC03234, ENSG00000260742, FBXO43, RPS8, FAM86MP, AC005332.4, AC025766.1, ENSG00000215154, FAM78B, TOMM20L, RNF213-AS1, SEMA4F, TXNL1, RNU12, PTBP1, Y_RNA, CRKL, REV1, ACVR1C, SLC35B2, ENSG00000261071, FAM124A, SEC24A,
MTNAP1, NUSAP1, TMEM11-DT, SENP7, ENSG00000230658, GPR199P, NRAS, ENSG00000280247, DENND4B, GPR108, EVI5, ENSG00000257878, HMX3, URB2, IQGAP2, CREBBP, ENSG00000260342, IPO4, ZFX-AS1, ENSG00000273025, MTMR3, ENSG00000228709, TIAL1, ENSG00000180867, CARD14,
MRPL11, SH2D3A, STMP1, DMWD, FAM193B, ENSG00000269095, ENSG00000271099, TRAJ7, ENSG00000254635, AP002478.2, PPM1D, LTBR, TMEM245, FARP2, MRPL35, LOC100130612, ADGRF3, TNIP1, SHPK, XRN2, SYCE1, H2BC26, ZNF484, FKBP7, GEMIN6,
ENSG00000164616, ENSG00000103472, PPCDC, MRPL18, ENSG00000225880, AK2, ATP13A2, MYO19, HNF4A, GNAI3, EFR3B, RNF115, BCOR, AC233992.3, CEP164, IL5RA, MIR191, DDAH1, UCKL1, IGLVV-66, STK4-DT, KTI12, GNE, AURKAIP1, SATB2,
SETD1A, COMMD1, NOXO1, RNU4ATAC, ANKRD34B, MAEA, HIVEP3, FASTKD4, CFAP418, IRF4, NSMCE3, ABCB8, MTF1, EXO1, GSK3A, DKC1, CLCN6, FRS3, ENSG00000253590, DHX40, AAMP, BMPER, ARF1, AC087289.5, CITED4,
AP001062.2, MOV10, MYL9, TBC1D2, MAN1A1, PEX3, A2M-AS1, DLAT, COQ7, GDF9, MIR527, ATP6V0B, CNIH2, ZNF860, OXSM, LINC01128, TXLNB, PRELID3B, MTG2, TXNRD1, SENP1, MAGOHB, TBC1D25, RNF24, GBX1,
TP53I3, ANKRD39, ENSG00000251015, PIK3R1, NTMT1, LINC02453, LINC01116, GNB2, MRPS17, ENSG00000230204, FAM86GP, MRPS30-DT, CCDC85A, TIA1, GXYLT2, CCNYL1, IP6K2, TRUB1, TUBA1A, FGF18, TNFRSF12A, PARK7, DCLRE1B, ZNF813, AC133550.3,
LINC02090, NMUR1, UTP25, SEC14L2, FCSK, NSUN3, AGGF1, GSEC, EHMT2, AC092295.1, ERP44, MORF4L2, AREL1, PLEKHA3, ZNF391, OXTR, MAN2B1, NOVA1-DT, ENSG00000266036, ENSG00000258704, CMC1, NHLRC1, FABP5P3, CPOX, ENSG00000251396,
GHITM, AL137802.2, TCEA2, ENSG00000115239, GPATCH11, TMBIM1, DUSP22, TERF2, HMSD, SCARF2, ENSG00000258777, JAK1, ALDH6A1, ARHGAP19, ABHD4, ZC3H12A, ECPAS, PCNX3, AF213884.3, PHLDB3, ARFRP1, GAA, FAF2, RN7SKP4, GTSE1-DT,
TNNT2, CAMSAP1, OSR1, ESAM, DNAAF1, RNU2-17P, TIMM50, ZBTB48, GOLT1A, ENSG00000279035, RPL13A, LINC01347, PEX11A, ADD3-AS1, COA4, ENSG00000281676, DCLRE1A, AL031848.2, KIAA0586, CRYZL1, PSMC2, CRTC2, CTNNB1, AL138885.2, HMX2,
CISD3, EMC3, UBE2D4, RBCK1, LOC730098, ENSG00000273596, LINC01864, D2HGDH, CFAP263, SLC25A46, ZCCHC24, ZNF573, AC008572.1, ENSG00000249572, RPRM, RHOBTB1, NRBF2, PCNX4, TBILA, TWF1, HROB, ENSG00000145075, SMARCAD1, GALNT11, ENSG00000272741,
MRPS2, VPS37D, SNORA70, NEK4, MLLT3, INO80C, SH2B1, ENSG00000228791, RACK1, ENSG00000255595, BUD13, ENSG00000234509, BLOC1S6, ISG15, LINC00847, UBE2Q2P1, THOC3, DHX38, DEGS1, EFCAB14, LMO7, TMOD2, CENPQ, AMMECR1L, NIP7,
PCBD1, MPV17L, CSGALNACT2, ENSG00000257477, ZNF800, C3, BICRA, AC078909.1, CPLX2, CDH3, AC025262.1, C2orf68, ENSG00000176124, MMADHC, AC007881.3, SMARCB1, RAB14, ZCCHC8, IL4R, SYT7, SIRT5, PJVK, AVPR1A, JAKMIP1-DT, SEC1P,
HEXA-AS1, FAM13A, PLAGL2, PLEKHO2, ENSG00000259827, EFHD1, DNAH14, UBL3, ZFYVE1, PKN2, CDH2, GNA11, YBX1, PRKAG1, RHOG, AKAP1-DT, RFESD, SNHG10, DDX5, LYPD6B, RHOA, IER2, RND2, DPP4, OLFML2B,
COQ6, RMND1, SSR4P1, LOC105372480, GOLPH3, THAP1, SLC71A2, CNOT8, TRAF6, ACADS, EXOC7, SOX13, RPL26L1-AS1, MT-TD, ADK, ZSCAN12, TARS2, ENSG00000233058, CTDSP1, MTCL2, ANKHD1, ZNF628, SNORA26, NKAIN1, QRFP,
CS, LRRC32, THAP9, ZBED4, CDC42EP3, AC127002.2, ZNF524, USP51, PPP1R14A, SNORD115-21, MAP3K15, IL1R1, DPY19L3, FOXN2, AL137009.1, IKZF3, WDR47, GSDMD, LEF1-AS1, CCDC87, SCARNA2, RABL2A, MORN4, PXYLP1, WBP1,
GAL3ST2, AL162258.2, DPAGT1, QTRT2, RASAL1, FOXL1, HAPLN4, NCOA5, MYO6, CDH24, ZNF200, GATA4, SEMA6D, CNOT1, AP003419.3, MED31, SNHG4, MED13, ZNF263, TAF3, ZNF138, MIGA1, SMIM1, TIMM9, NDUFAF1,
ALAD, C11orf68, PLA2G4C, FYN, H4C3, NDC1, ENSG00000279086, RN7SKP13, AL445490.1, RNA5SP242, HNRNPUL1, AC092068.1, PSENEN, MT-TC, HDAC2, NUP35, UBE4A, ZNF513, HIRIP3, ERLN, ENSG00000278922, PCSK6, VRTN, SDF2, AC243585.2,
LOC105372738, SLC16A6, ISLR2, NECAB1, DDX19A-DT, ATP6V1A, RBPJ, CFAP298-TCP10L, MORN5, ODF2, GTPBP3, ZNF774, REEP6, FAF1, SYNC, VPS52, AP000692.2, INPP5A, CWC25, ALKBH5, IL6R, ITGB7, MAN1A2, PDLIM5, LOC105371773,
GXYLT1, FBXL12, SMOC1, ZNF653, HCFC1R1, CRIPT, POLD4, ALG5, CHST11, ENSG00000279579, SLC44A3, ATP5PB, VIM, ENSG00000263020, GORAB-AS1, H4C4, SLC2A1-DT, RAB4A, RPL39, RBM15, ALAS1, RPS6KC1, NEDD8, ENSG00000267278, HDAC7,
PDE4D, RPL27, TSNARE1, ENSG00000277782, OOEP, KDM2A, NFKB2, H3-3B, AARS1, LINC01271, SNAP47, TXNDC15, ERAP1, TMEM205, ZC3H10, AC010997.2, ENSG00000264148, ENSG00000257921, RBPMS-AS1, DR1, ENSG00000276302, HEMK1, PERM1, AMER1, ENO1-AS1,
AL445685.1, HSPB6, ENSG00000279713, AC092447.4, TMEM167B-DT, ZSWIM9, LRRC4C, ARSD, FKRP, ST7-OT4, SLC16A7, DCBLD2, ENSG00000253125, KMT5A, DNMT3B, MARCHF6, SNX4, PYDC1, FBXO2, MAPK14, ENSG00000196096, SHFL, SH3BGRL3, FLG-AS1, CEP76,
ITPKC, TEX264, STK4, EEF2, TMEM106A, ZNF579, GPR137, PSMA6, NFATC4, RBM3, PLA2G4B, TRAFD1, DNAJC14, C17orf75, ZNF527, NEURL4, ERICH6-AS1, TPTE, BMS1, NDST1, PPIA, STK26, STAM-DT, IDH1, MIR1258,
MRPL24, VPS50, LRP12, FIRRM, ENSG00000214796, AC083880.1, SNORA21, AC000035.1, NET1, ZNF862, ZYG11B, GLRX5, HOXB7, TSPAN10, CHCHD4, ENSG00000268804, KPNB1-DT, MHENCR, PTGES3L, GDF7, CAMKK2, PRKCD, PABPC1, TEAD2, RAB24,
DDX56, BBLN, RELCH, SYDE2, LINC02175, ENSG00000230769, NOL4L-DT, MIF4GD, RNU6-1237P, AC142472.1, RPS27A, AC002310.4, SPAG17, LDAF1, ENSG00000260274, RNFT1-DT, RRAGC-DT, MRM2, PNPO, PLEKHF2, ENSG00000258017, EFNA4, ENSG00000260281, DNA2, NDUFA11,
WDR18, PARD6A, ZNF706, MEX3C, ECRG4, CYTH2, ZNF709, ETFA, ENSG00000243402, ERCC6L2, GATA6, ATF6-DT, CCND3, SRPRA, PRRT3-AS1, BMP7, TMTC4, AC020910.5, AC016257.1, MAT2A, AC007728.3, UBALD2, FDXACB1, RGS3, GPI,
R3HDML, XPNPEP2, CCDC92B, SSBP2, AL365295.1, MIR6784, ZFP3-DT, LY6S-AS1, CRYZ, UGGT1, PPP1R3D, ZNF417, GINS2, RPL8, C19orf81, WHR1, NT5DC3, MUTYH, AC023509.3, DHRS2, DNAH17, GSTP1, SF3B2, MCTS1, E2F5,
ENSG00000253794, BLOC1S3, ANKRD13D, FOXP2, ENSG00000256827, ENTPD2, ENSG00000227775, REPIN1, GGNBP2, ENSG00000239969, WWOX, GLUD1, ATP5MF-PTCD1, TYW1, MED27, SOX12, TLX2, KBTBD8, STARD4, WAPL, SS18L1, PPP2R3C, SLC4A10, HSPE1-MOB4, TLE1-DT,
MYD88, PRKAR1B-AS2, AL031848.1, NAGA, KIFC2, LNCOC1, P3H4, TDRD7, ACAD9, BET1L, ENSG00000281126, RRP8, CACNB2, ENSG00000164053, TAPBP, ENSG00000231881, REX1BD, LOC101927609, ARHGAP29, ENSG00000271040, CDHR5, LOC402192, AC103564.1, VPS8, ENSG00000272192,
WDFY3-AS2, FANCD2OS, CHMP1B, RPS10, ENSG00000222448, DCTN6-DT, CACYBPP3, PPHLN1, ENSG00000257830, RALB, TRIM45, ZNHIT1, DQX1, ENSG00000254678, XRN1, RTCB, MIR5691, KLRG1, BCL10, AC112907.3, TOX-DT, TBL1X, JMJD8, LAMA5, VDAC1,
AL355001.2, DENND6A-DT, SYTL1, POLDIP3, RAP1GDS1, CMTM8, RNU1-8P, BCL7B, ENSG00000253981, CHAF1B, TESPA1, GFOD1, STK24, MITD1, FAM220A, PWWP3A, EEF1B2, PIDD1, LINC02766, CEP70, ZNF793, POFUT1, PRDM11, QDPR, TCF3,
SNHG11, ENSG00000230993, NFKBIL1, HNRNPH3, NAXE, CHCHD6, GUSBP2, ETV3, BOD1L1, MTFP1, GCFC2, LONP1, CORO7, AC106799.1, ENSG00000267629, COA7, RNU6-743P, TAF5, MKLN1-AS, CCDC191, ENSG00000282996, UBL5, CHMP7, ZNF213, RAMP2-AS1,
TPCN1, LYPLA1, MED24, NDUFA12, TIMELESS, PNCK, AC079949.2, ZNRD2, ENSG00000264970, KIF21A, FAM111B, GGA3, RTEL1, C16orf95, MT1E, TEX51, NAPA, RNU7-27P, SLC10A7, EIF3F, ELOA-AS1, ENSG00000258665, ARHGAP11A, PURB, PXN,
HMGN3, IMPDH2, UBQLN4, MED26, TMEM147-AS1, ASCC1, ACAA2, AC020765.2, AC007493.2, LINC00667, PACSIN1, KCNK1, MRPL55, AL023881.1, GTSF1, GNB1, IRX3, AC008667.3, IGLV3-32, LINC01607, SHH, ZNF600, ENSG00000272647, C5orf22, ECT2,
PROK2, TMEM42, RANBP10, EPB41L5, EMD, NXPH4, ENSG00000278404, MIR4690, MED6, NBPF25P, ZNF18, GPR37, ENSG00000225585, RIOX1, PHF13, MRPL20, IPCEF1, ENSG00000272853, IFNAR1, SNX22, DECR2, HPCAL1, TVP23C, SPRR2C, ENSG00000273734,
ZNF517, ENSG00000263884, AC127496.5, PIAS4, AC015726.2, ENSG00000248050, ENSG00000260526, MIR548AW, BLOC1S5-TXNDC5, MIR3912, SUSD3, ITM2BP1, CEP63, COSMOC, TTC9B, ENSG00000265451, INTS1, ENSG00000237004, WDTC1, RUBCN, RN7SK, NRXN2, HDC, AP001107.2, AP001160.2
